Transcription factor: EGR3 (early growth response 3) (part 4 of 8)
Species: Homo sapiens
Database: UniBind robust binding sites
Method: ChIP-seq peaks with a well-placed motif match, within 1000 bases of a transcription start site; from most of the collection's experiments

Genes with a site, most supported first, continued:
CLEC18B, GLG1, RFWD3, TMPOP2, MLKL, FA2H, WDR59, ZNRF1, AC099508.1, ZFP1, CTRB2, CTRB1, LOC100506281, BCAR1, CFDP1, AC009163.7, TMEM170A, ENSG00000261717, AC009163.6, ENSG00000291051, TMEM231, AC025287.2, GABARAPL2, ADAT1, KARS1,
ENSG00000166848, MON1B, VN2R10P, ADAMTS18, AC025284.1, NUDT7, VAT1L, AC079414.3, WWOX-AS2, ENSG00000279129, AC092376.1, MAF, LOC101928230, AC009159.1, LINC01229, MAFTRR, LINC01227, CDYL2, CMC2, CENPN, ENSG00000286221, AC092718.4, ATMIN, ENSG00000260213, C16orf46,
ENSG00000245059, GCSH, ENSG00000260643, ENSG00000284512, RNU6-1191P, PKD1L2, BCO1, GAN, ENSG00000289067, CMIP, MIR7854, MIR6504, AC099524.1, ENSG00000289733, ENSG00000197943, ENSG00000261235, MPHOSPH6, ENSG00000261029, AC009063.3, HSBP1, CDH13-AS2, ENSG00000288849, MLYCD, OSGIN1, NECAB2,
SLC38A8, MBTPS1, ENSG00000260018, HSDL1, DNAAF1, TAF1C, ADAD2, ADAD2-AS1, WFDC1, ATP2C2, MEAK7, ENSG00000261471, COTL1, KLHL36, USP10, CRISPLD2, KIAA0513, ENSG00000289551, CIBAR2, AC133540.1, GSE1-AS1, GSE1, GINS2, AC018695.9, MIR1910,
COX4I1, EMC8, ENSG00000279907, IRF8, AC092723.3, AC135012.2, LINC02135, ENSG00000268754, FOXF1, AC009108.3, MTHFSD, FLJ30679, ENSG00000260944, AC009108.2, AC093519.2, ENSG00000289423, LINC02181, ENSG00000280419, C16orf95, C16orf95-DT, ENSG00000131152, FBXO31, MAP1LC3B, ZCCHC14, ZCCHC14-DT,
JPH3, LOC124903750, LOC100129215, KLHDC4, ENSG00000260498, AC126696.1, MIR6775, SLC7A5-AS1, SLC7A5, CA5A, ENSG00000260443, BANP, AC134312.3, AC134312.4, AC134312.1, ENSG00000289563, ZNF469, ZFPM1, MIR5189, ZFPM1-AS1, ZC3H18, ENSG00000289151, CYBA, MVD, SNAI3-AS1,
SNAI3, RNF166, CTU2, AC138028.6, ENSG00000224888, PIEZO1, APRT, GALNS, TRAPPC2L, LOC101927793, CBFA2T3, AC135782.3, LINC02138, SLC22A31, ZNF778, ZNF778-DT, ANKRD11, ENSG00000287351, RNU6-430P, ENSG00000197912, CPNE7, DPEP1, CHMP1A, SPATA33, CDK10,
LINC02166, SPATA2L, VPS9D1-AS1, VPS9D1, ZNF276, FANCA, SPIRE2, TCF25, MC1R, ENSG00000198211, TUBB3, AC092143.2, DEF8, CENPBD1P, AFG3L1P, DBNDD1, DRC4, URAHP, PRDM7, AC133919.2, DOC2B, ENSG00000262920, RPH3AL-AS1, RPH3AL, ENSG00000262294,
LIAT1, VPS53, TLCD3A, GEMIN4, DBIL5P, GLOD4, MRM3, ENSG00000262434, ENSG00000263017, NXN, TIMM22, ABR, YWHAE, CRK, MYO1C, INPP5K, PITPNA-AS1, PITPNA, SLC43A2, RN7SL105P, RILP, PRPF8, AC130343.2, TLCD2, WDR81,
MIR22HG, RPA1, SMYD4, ENSG00000108958, RTN4RL1-AS1, RTN4RL1, DPH1, OVCA2, AC090617.10, MIR212, MIR132, SMG6, SRR, SGSM2, MNT, ENSG00000279872, METTL16, PAFAH1B1, CLUH, AC005696.1, CCDC92B, RAP1GAP2, SPATA22, TRPV3, TRPV1,
CTNS, SHPK, ENSG00000262304, RPL21P125, EMC6, TAX1BP3, HASPIN, ITGAE, NCBP3, CAMKK1, ATP2A3, ENSG00000263312, ZZEF1, CYB5D2, ANKFY1, ENSG00000261868, UBE2G1, SPNS3, GGT6, SMTNL2, ENSG00000261863, ALOX15, AC091153.2, PELP1, PELP1-DT,
ARRB2, MED11, AC091153.4, ZMYND15, CXCL16, TM4SF5, PSMB6, PLD2, MINK1, ENSG00000230201, CHRNE, RNF167, SLC25A11, PFN1, SPAG7, AC004771.4, CAMTA2, AC004771.3, KIF1C, ENSG00000227495, ZFP3, ZFP3-DT, ZNF232, ZNF232-AS1, ZNF594,
ZNF594-DT, RABEP1, NUP88, RPAIN, C1QBP, DHX33, ENSG00000262099, DERL2, MIS12, SMIM48, LOC124903903, LOC339166, WSCD1, LOC105371509, PIMREG, PITPNM3, MED31, C17orf100, AC004706.1, MIR4520-1, MIR4520-2, SLC13A5, XAF1, TEKT1, ALOX12P2,
ENSG00000215067, RNASEK, BACC1, ENSG00000267047, ENSG00000267532, BCL6B, SLC16A13, SLC16A11, ASGR1, DLG4, ACADVL, DVL2, PHF23, GABARAP, ENSG00000279641, ELP5, CTDNEP1, CLDN7, ENSG00000262302, SLC2A4, YBX2, EIF5A, GPS2, NEURL4, ENSG00000224647,
ACAP1, KCTD11, TMEM95, AC026954.3, PLSCR3, NLGN2, TMEM102, FGF11, CHRNB1, ZBTB4, ENSG00000181222, TNFSF12, TNFSF12-TNFSF13, TNFSF13, AC016876.3, SENP3, ENSG00000277957, EIF4A1, SNORA48, ENSG00000264772, MPDU1, MPDU1-AS1, SHBG, FXR2, SAT2,
ATP1B2, WRAP53, TP53, EFNB3, DNAH2, ENSG00000288748, ENSG00000288929, NAA38, CYB5D1, CHD3, RNF227, CNTROB, TRAPPC1, GUCY2D, ENSG00000279174, ALOX15B, ENSG00000275011, ENSG00000214999, HES7, ENSG00000288993, PER1, VAMP2, SNORD118, TMEM107, ENSG00000266824,
AURKB, LINC00324, CTC1, RANGRF, SLC25A35, ARHGEF15, AC135178.2, ENSG00000289984, ODF4, KRABD2, AC135178.4, RPL26, ENSG00000263809, ENSG00000288750, RNF222, NDEL1, MYH10, MFSD6L, PIK3R5, PIK3R5-DT, NTN1, CFAP52, STX8, USP43, AC118755.2,
GAS7, MYH3, AC002347.1, SCO1, ADPRM, TMEM220, TMEM220-AS1, ENSG00000285220, TMEM238L, ENSG00000279542, PIRT, ENSG00000284876, AC015908.2, ENSG00000289964, RNU6-1065P, ZNF18, ENSG00000289910, MAP2K4, RPL21P122, MYOCD, ARHGAP44, ARHGAP44-AS1, ENSG00000280168, AC005277.1, ELAC2,
HS3ST3A1, COX10, COX10-DT, HS3ST3B1, CDRT8, PMP22, LOC124903931, ENSG00000279660, TEKT3, ENSG00000279567, TVP23C, TVP23C-CDRT4, ZNF29P, TRIM16, ENSG00000179277, ADORA2B, TTC19, ZSWIM7, NCOR1, PIGL, CENPV, UBB, TRPV2, AC093484.2, ENSG00000239203,
SNHG29, ENSG00000277108, LRRC75A, ZNF287, ZNF624, AC098850.2, ENSG00000226478, KRT16P6, ENSG00000290979, TNFRSF13B, MPRIP, AC104024.4, ENSG00000278864, AC055811.1, PLD6, FLCN, ENSG00000264187, COPS3, NT5M, MED9, RASD1, AC020558.6, PEMT, AC020558.1, ENSG00000273948,
ENSG00000274836, RAI1, RAI1-AS1, SREBF1, TOM1L2, DRC3, ENSG00000230273, GID4, ATPAF2, DRG2, AC087164.1, LLGL1, FLII, MIEF2, AC127537.1, SMCR8, TOP3A, MIR6778, SHMT1, EVPLL, ENSG00000275206, LINC02076, YWHAEP2, KRT16P4, ENSG00000154874,
ENSG00000291090, ENSG00000262262, TRIM16L, TVP23B, PRPSAP2, ENSG00000263045, SACK1G, ENSG00000262074, AC007952.4, SNORD3D, AC007952.6, EPN2, MIR1180, B9D1, AC124066.1, MAPK7, MFAP4, LOC105371574, RPL17P43, SLC47A1, SLC47A1P1, AC025627.1, ALDH3A2, SLC47A2, ALDH3A1,
ULK2, AKAP10, SPECC1, SPECC1-DT, ENSG00000225014, NOS2P3, KRT16P5, ENSG00000291197, KRT17P6, ENSG00000265916, ENSG00000230339, CDRT15L2, AC126365.1, ENSG00000233098, CCDC144NL, USP22, DHRS7B, TMEM11, TMEM11-DT, NATD1, ENSG00000289453, MAP2K3, KCNJ12, AC068418.1, LINC02693,
ENSG00000264245, ENSG00000266050, ENSG00000291022, MTCYBP13, MTND6P35, ENSG00000275480, LOC124903956, WSB1, MIR4522, LINC03146, KSR1, ENSG00000266728, ENSG00000266771, NOS2, LYRM9, ENSG00000266202, LOC124900393, ENSG00000266190, NLK, ENSG00000288923, PYY2, TMEM97, TNFAIP1, IFT20, POLDIP2,
VMA12, ENSG00000258924, SARM1, SLC46A1, AC015917.2, ENSG00000263870, SLC13A2, FOXN1, UNC119, PIGS, ENSG00000265168, ALDOC, SPAG5, ENSG00000227543, RSKR, AC005726.1, BLTP2, SUPT6H, SDF2, PROCA1, RAB34, TLCD1, AC010761.6, TRAF4, AC010761.2,
FAM222B, ENSG00000264138, ERAL1, ENSG00000264066, AC024267.3, FLOT2, AC024267.6, DHRS13, PHF12, SEZ6, PIPOX, MYO18A, ENSG00000178082, TAOK1, AC068025.1, MIR4523, TP53I13, ENSG00000290082, GIT1, ANKRD13B, CORO6, AC104564.2, AC104564.5, SSH2, AC023389.1,
EFCAB5, NSRP1, AC104984.2, hsa-mir-423, MIR423, MIR3184, BLMH, CPD, AC011840.3, ENSG00000279431, AC011840.4, AC005562.1, ENSG00000248121, ENSG00000290395, ENSG00000290928, AC127024.2, ENSG00000264538, CRLF3, ATAD5, TEFM, ADAP2, RNF135, AC138207.4, ENSG00000264148, ENSG00000266865,
LOC107984974, NF1, MIR4733HG, MIR4733, RAB11FIP4, ENSG00000278977, MIR193A, COPRS, UTP6, SUZ12, LRRC37B, ENSG00000264300, SH3GL1P1, ENSG00000264164, ENSG00000277511, RHOT1, LNCMB1, ENSG00000265293, RHBDL3, AC026620.1, C17orf75, ZNF207, MIR632, PSMD11, CDK5R1,
AC079336.1, AC079336.4, ENSG00000279781, AC079336.3, MYO1D, MYO1D-DT, H2BN1, TMEM98, SPACA3, ENSG00000266535, AC024610.2, LOC105371735, ENSG00000265356, ASIC2, CCL2, CCL8, CCL1, TMEM132E, TMEM132E-DT, CCT6B, ZNF830, LIG3, RFFL, RAD51D, NLE1,
ENSG00000266981, AC022706.1, SLFN11, SLFN13, SLFN12L, ENSG00000267321, PEX12, AP2B1, RASL10B, MMP28, TAF15, AC015849.2, RDM1, CCL3-AS1, CCL4, LOC105371749, ZNHIT3, PIGW, MYO19, GGNBP2, DHRS11, MRM1, AC243830.2, ENSG00000275613, AATF,
ACACA, TADA2A, DUSP14, ENSG00000289110, SYNRG, AC243585.2, AC243571.2, DDX52, NPEPPSP1, MRPL45, SOCS7, ARHGAP23, LOC101929494, SRCIN1, EPOP, MIR4726, LOC105371762, ENSG00000279119, CISD3, PCGF2, LOC100287808, PSMB3, PIP4K2B, CWC25, MIR4727,
RPL23, SNORA21, FBXO47, RDM1P5, PLXDC1, ENSG00000280177, CACNB1, STAC2, ENSG00000265460, FBXL20, AC005288.1, MED1, CDK12, NEUROD2, PPP1R1B, STARD3, PNMT, ERBB2, PGAP3, MIEN1, GRB7, IKZF3, ORMDL3, LRRC3C, AC090844.2,
GSDMA, PSMD3, SNORD124, MIR6884, MED24, THRA, NR1D1, MSL1, CASC3, RAPGEFL1, MIR6867, WIPF2, CDC6, RARA, ENSG00000278918, GJD3, TOP2A, IGFBP4, LOC105371773, CCR7, ENSG00000279775, SMARCE1, AC073508.3, KRT10-AS1, KRT10,
KRT12, KRTAP3-3, KRTAP1-5, KRTAP1-1, KRTAP17-1, LOC100505782, KRT13, KRT15, KRT19, KRT9, KRT14, KRT16, KRT17, KRT42P, ENSG00000278954, EIF1, RNA5SP442, HAP1, JUP, P3H4, FKBP10, NT5C3B, KLHL11, ACLY, ODAD4,
CNP, NKIRAS2, DNAJC7, ZNF385C, C17orf113, DHX58, KAT2A, RAB5C, ENSG00000267261, ENSG00000267658, KCNH4, GHDC, STAT5B, AC099811.5, STAT5A, STAT3, ATP6V0A1, MIR5010, NAGLU, ENSG00000266929, HSD17B1P1, HSD17B1-AS1, MLX, PSMC3IP, AC067852.5,
TUBG1, RETREG3, TUBG2, AC100793.2, CNTNAP1, CCR10, ENSG00000267765, EZH1, ENSG00000214578, RAMP2, RAMP2-AS1, WNK4, CNTD1, COA3, BECN1, PSME3, MIR6781, AOC3, AOC4P, RNU6-287P, LINC00671, G6PC1, AARSD1, PTGES3L-AARSD1, RUNDC1,
PTGES3L, RPL27, IFI35, VAT1, BRCA1, NBR2, NBR1, ENSG00000267002, ENSG00000267340, LOC124904138, LINC00910, ENSG00000288909, ARL4D, RNU6-406P, MIR2117HG, MIR2117, DHX8, ETV4, MEOX1, WHSC1L2P, SOST, DUSP3, MPP3, CD300LG, MPP2,
ENSG00000261514, PYY, TMEM101, LOC124904152, LSM12, G6PC3, ASB16, TMUB2, ASB16-AS1, ATXN7L3, UBTF, SLC4A1, RUNDC3A, RNU6-453P, ENSG00000267750, SLC25A39, LOC124904009, AC003043.1, GRN, GPATCH8, FZD2, MEIOC, CCDC43, ENSG00000279879, DBF4B,
ADAM11, GJC1, EFTUD2, DNAAF19, KIF18B, ENSG00000267334, C1QL1, ENSG00000289024, NMT1, DCAKD, MIR6784, PLCD3, ACBD4, HEXIM1, AC142472.1, HEXIM2, ENSG00000224505, HEXIM2-AS2, FMNL1, ENSG00000267121, FMNL1-AS1, ENSG00000233483, ENSG00000267278, SPATA32, MAP3K14,
ENSG00000267446, ARHGAP27, ENSG00000291175, LINC02210, LINC02210-CRHR1, CRHR1, SPPL2C, MAPT, KANSL1, KANSL1-AS1, ENSG00000262539, ENSG00000261575, ENSG00000291018, ARL17B, LRRC37A2, ARL17A, WNT3, WNT9B, ENSG00000262031, GOSR2, ENSG00000261886, ENSG00000262633, RPRML, ENSG00000291209, ENSG00000262879,
CDC27, ITGB3, ENSG00000259753, AC068234.3, EFCAB13, ENSG00000263293, AC040934.1, ENSG00000228782, ENSG00000291120, NPEPPS, KPNB1, KPNB1-DT, TBKBP1, TBX21, OSBPL7, LRRC46, MRPL10, SCRN2, SP6, AC018521.7, SP2, ENSG00000264920, PNPO, ENSG00000234494, CDK5RAP3,
AC018521.4, NFE2L1, NFE2L1-DT, CBX1, SNX11, HOXB-AS1, HOXB-AS3, ENSG00000239552, HOXB3, HOXB9, ENSG00000244649, LINC03057, PRAC1, PRAC2, ENSG00000273750, ENSG00000277542, HOXB13, TTLL6, CALCOCO2, ATP5MC1, UBE2Z, ENSG00000248278, SNF8, ENSG00000289021, IGF2BP1,
AC091133.3, ENSG00000251461, B4GALNT2, ABI3, GNGT2, PHOSPHO1, FLJ40194, ZNF652, AC091180.5, RPL21P124, PHB1, NGFR, ENSG00000279036, NGFR-AS1, NXPH3, SPOP, SLC35B1, AC015795.1, FAM117A, KAT7, AC027801.1, AC027801.3, DLX4, DLX3, AC009720.1,
PDK2, ENSG00000250282, SAMD14, H1-9P, SGCA, ENSG00000249406, TMEM92, TMEM92-AS1, XYLT2, MRPL27, EME1, LRRC59, ENSG00000253102, ACSF2, RSAD1, SPATA20, CACNA1G, LOC101927253, ANKRD40, LUC7L3, TOB1, TOB1-AS1, AC005920.1, AC005920.3, SPAG9,
NME1-NME2, NME1, NME2, MBTD1, ENSG00000279743, CA10, TOM1L1, COX11, STXBP4, HLF, ENSG00000263096, MMD, TMEM100, PCTP, NOG, DGKE, C17orf67, MIR3614, TRIM25, AC015912.3, AC004584.1, COIL, SCPEP1, AKAP1, AKAP1-DT,
ENSG00000279555, MSI2, ENSG00000279281, ENSG00000280028, MSI2-AS1, MRPS23, CUEDC1, ENSG00000264914, AC015813.4, VEZF1, ENSG00000280233, SRSF1, ENSG00000266086, ENSG00000285930, DYNLL2, DYNLL2-DT, OR4D1, ENSG00000229590, MKS1, LPO, LOC105371841, TSPOAP1, MIR142HG, MIR4736, TSPOAP1-AS1,
SUPT4H1, RNF43, ENSG00000285897, ENSG00000266648, MTMR4, ENSG00000289147, SEPTIN4, SEPTIN4-AS1, ENSG00000290039, RNVU1-34, RAD51C, TEX14, IGBP1C, PPM1E, TRIM37, LOC124904039, SKA2, SMG8, GDPD1, YPEL2, MIR4729, DHX40, CLTC, AC091271.1, VMP1,
PTRH2, TUBD1, RPS6KB1, RNFT1, RNFT1-DT, HEATR6, ENSG00000267416, WFDC21P, LOC100996660, AC025048.7, USP32, CHCT1, APPBP2, ENSG00000259349, PPM1D, BCAS3, TBX2, AC005746.2, ENSG00000267280, LINC02875, TBX4, AC005901.1, BRIP1, INTS2, MED13,
ENSG00000289293, ENSG00000239809, METTL2A, TLK2, MRC2, LOC107985020, MARCHF10, MARCHF10-DT, TANC2, AC005972.3, ENSG00000272383, CYB561, ACE, KCNH6, DCAF7, ENSG00000288894, RNU6-288P, MAP3K3, LIMD2, STRADA, CCDC47, DDX42, PSMC5, FTSJ3, SMARCD2,
TCAM1P, GH2, CSHL1, CD79B, ENSG00000285947, AC127029.2, PRR29, ICAM2, ERN1, ENSG00000289957, SNORD104, SNHG25, SNORA50C, ENSG00000281311, TEX2, RPL31P57, POLG2, DDX5, CEP95, ENSG00000271779, SMURF2, ARHGAP27P1-BPTFP1-KPNA2P3, MIR6080, PLEKHM1P1, ENSG00000291117,
LRRC37A3, ENSG00000266155, ENSG00000272346, ENSG00000280299, AMZ2P1, GNA13, RGS9, AXIN2, CEP112, PRKCA, AC006947.1, CACNG5, CACNG4, ENSG00000289877, AC005544.1, CACNG1, HELZ, ENSG00000266473, AC007448.5, PSMD12, PITPNC1, NOL11, BPTF, C17orf58, KPNA2,
ENSG00000266117, ENSG00000237854, LOC124904048, ENSG00000291214, AC005332.5, AMZ2, AC005332.4, ENSG00000290793, AC005332.1, SLC16A6, ARSG, AC007780.1, WIPI1, PRKAR1A, FAM20A, LINC01482, PRO1804, ABCA5, ENSG00000267203, MAP2K6, ENSG00000267653, KCNJ2, KCNJ2-AS1, ENSG00000228639, LINC01152,
SOX9, ENSG00000227036, LINC02003, AC007639.1, SLC39A11, SSTR2, ENSG00000264860, COG1, VCF1, MTNAP1, CPSF4L, CDC42EP4, SDK2-AS1, AC125421.1, RPL38, TTYH2, AC103809.1, KIF19, GPRC5C, CD300A, CD300H, AC064805.1, RAB37, NHERF1, ENSG00000266036,
MIR3615, NAT9, SLC38A12, GRIN2C, FDXR, FADS6, HID1, CDR2L, MRPL58, KCTD2, ATP5PD, ENSG00000270993, SLC16A5, ARMC7, NT5C, ENSG00000279035, JPT1, SUMO2, NUP85, MRPS7, GGA3, MIF4GD, MIF4GD-DT, SLC25A19, GRB2,
ENSG00000265342, MIR3678, CASKIN2, TSEN54, LLGL2, MYO15B, SMIM5, RECQL5, SAP30BP, ITGB4, GALK1, H3-3B, UNK, MIR4738, UNC13D, WBP2, AC087289.5, TRIM47, TRIM65, AC087289.2, MRPL38, FBF1, ACOX1, TEN1, TEN1-CDK3,
CDK3, EVPL, SRP68, ENSG00000279382, EXOC7, FOXJ1, RNF157-AS1, RNF157, UBALD2, PRPSAP1, SPHK1, AANAT, UBE2O, RHBDF2, PRCD, SNORD1B, AC015802.1, LOC122455342, ST6GALNAC2, LOC105274304, MXRA7, AC005837.4, MFSD11, SRSF2, MIR636,
RNU6-97P, LINC02080, AC016168.4, MGAT5B, LOC105371899, ENSG00000280122, SNHG20, SEC14L1, SCARNA16, MIR6516, ENSG00000262870, AC068594.1, SEPTIN9, SEPTIN9-DT, LOC112268198, AC111170.1, LOC400622, ENSG00000267506, AC021683.6, AC021683.5, TNRC6C, TMC6, EIF5AP2, SYNGR2, TK1,
AFMID, ENSG00000267624, TMEM235, ENSG00000279886, ENSG00000267676, LINC01993, ENSG00000267737, PGS1, SCAT1, CYTH1, USP36, TIMP2, CEP295NL, AC100788.1, CANT1, C1QTNF1, C1QTNF1-AS1, ENGASE, RBFOX3, CBX2, CBX8, AC100791.2, ENSG00000262772, CBX4, AC100791.1,
AC100791.3, LOC124904072, CCDC40, TBC1D16, GAA, EIF4A3, ENSG00000279259, CARD14, AC087741.1, SLC26A11, SGSH, RNF213, ENDOV, RNF213-AS1, AC120024.1, ENSG00000279273, NPTX1, RPTOR, ENSG00000289764, LOC124904076, AC127496.3, AC127496.4, LOC400627, CHMP6, ENSG00000280351,
BAIAP2, MIR1250, AC027601.3, CEP131, TEPSIN, NDUFAF8, AC027601.4, SLC38A10, ENSG00000185168, RENO1, AC110285.5, ENSG00000279692, AC110285.4, ENSG00000289182, ACTG1, NPLOC4, TSPAN10, CCDC137, OXLD1, HGS, ARL16, AC139530.1, ENSG00000262660, MRPL12, SLC25A10,
GCGR, MCRIP1, P4HB, ARHGDIA, ANAPC11, ALYREF, NPB, PCYT2, SIRT7, MAFG, MILIP, PYCR1, AC145207.1, ASPSCR1, LRRC45, CENPX, RAC3, DCXR, DCXR-DT, DUS1L, FASN, AC129510.1, CCDC57, SLC16A3, MIR6787,
CSNK1D, ENSG00000287737, AC132872.1, LINC01970, HEXD, OGFOD3, ENSG00000279066, CYBC1, AC132938.6, NARF, NARF-AS2, ENSG00000266445, FOXK2, WDR45B, MIR4525, RAB40B, ENSG00000289945, FN3KRP, ENSG00000263063, TBCD, ZNF750, QTGAL, METRNL, AC144831.1, USP14,
THOC1, ENSG00000263884, CLUL1, TYMS, ENSG00000176912, YES1, AP000894.4, ENSG00000266575, ADCYAP1, ENSG00000265179, AP000894.3, NDC80, METTL4, SMCHD1, CBX3P2, ENSG00000289061, LPIN2, MYL12A, AP005329.3, TGIF1, ENSG00000177337, AP002478.2, DLGAP1, AP005203.1, AKAIN1,
ENSG00000285575, LINC00667, ENSG00000264575, AP001496.2, ZBTB14, EPB41L3, TMEM200C, LOC121725015, AP001021.3, L3MBTL4-AS1, L3MBTL4, ARHGAP28, ENSG00000266441, LINC00668, LAMA1, PTPRM, LOC124904242, ENSG00000266149, RAB12, MTCL1, NDUFV2, ENSG00000265257, ENSG00000288939, ANKRD12, NDUFV2-AS1,
TWSG1, TWSG1-DT, AP001033.3, RALBP1, PPP4R1, RAB31, TXNDC2, VAPA, AP006219.3, LINC01254, APCDD1, NAPG, ENSG00000265038, PIEZO2, GNAL, AP001120.5, CHMP1B, MPPE1, AP001269.4, IMPA2, ENSG00000266955, LOC107985122, AP005264.1, TUBB6, AFG3L2,
PRELID3A, ENSG00000267199, PSMG2, SPIRE1, CEP76, AP005482.2, PTPN2, SEH1L, ENSG00000266969, AP001198.2, LDLRAD4, ENSG00000267239, ENSG00000279275, LDLRAD4-AS1, LDLRAD4-AS3, AP005131.4, AP005131.2, RNMT, MIMS1, RPL36AP49, ENSG00000267324, ANKRD20A5P, CYP4F35P, RHOT1P1, AP005121.2,
ENSG00000266522, ROCK1, GREB1L, ESCO1, ABHD3, MIB1, ENSG00000264289, GATA6, GATA6-AS1, AC027449.1, RBBP8, AC090912.1, MIR4741, CABLES1, AC011731.1, SLC35D4, RIOK3, RMC1, NPC1, ANKRD29, LAMA3, TTC39C, TTC39C-AS1, CABYR, OSBPL1A,
IMPACT, SS18, TAF4B, KCTD1, AQP4-AS1, AQP4, CDH2, AC074237.1, LOC105372045, DSC3, DSC2, ENSG00000265888, DSG2, AC021549.1, B4GALT6, AC017100.1, TRAPPC8, AC009831.1, RNF125, ENSG00000263917, RNF138, ENSG00000265008, GAREM1, LOC112268208, CCDC178,
ASXL3, ENSG00000267642, NOL4, AC104985.1, DTNA, MAPRE2, ZNF397, ZSCAN30, ZNF271P, AC011815.1, ZNF24, ZNF396, AC007998.4, ENSG00000279074, INO80C, ENSG00000267140, ENSG00000289891, GALNT1, MIR3975, RMP24, ENSG00000278986, RPRD1A, ELP2, SLC39A6, ENSG00000288917,
MOCOS, COSMOC, FHOD3, AC055840.1, TPGS2, KIAA1328, LOC105372068, LOC124904288, LINC01902, PIK3C3, SYT4, SETBP1, SETBP1-DT, MIR4319, ENSG00000267097, ENSG00000288545, SIGLEC15, EPG5, PSTPIP2, ATP5F1A, HAUS1, ARK2N, ARK2C, LOXHD1, ST8SIA5,
ST8SIA5-DT, PIAS2, KATNAL2, AC012254.3, HDHD2, IER3IP1, ENSG00000267228, ENSG00000287673, SMAD2, ZBTB7C, ENSG00000286583, ZBTB7C-AS2, CTIF, ENSG00000278983, SMAD7, ENSG00000266905, ENSG00000280335, DYM-AS1, DYM, C18orf32, AC100778.2, AC100778.3, MIR1539, RPL17-C18orf32, RPL17,
SNORD58B, LIPG, ACAA2, SCARNA17, ENSG00000252139, ENSG00000267322, MYO5B, CFAP53, MBD1, CXXC1, SKA1, MAPK4, AC012433.2, HNRNPA3P16, MRO, ME2, ELAC1, ENSG00000267699, SMAD4, ENSG00000289868, MEX3C, DCC, MBD2, POLI, ENSG00000277324,
C18orf54, STARD6, RAB27B, CCDC68, TCF4, LOC105372126, TXNL1, WDR7, ST8SIA3, FECH, NARS1, ATP8B1-AS1, ATP8B1, NEDD4L, MALT1, MALT1-AS1, LINC01926, ZNF532, ENSG00000224367, SEC11C, GRP, LMAN1, CCBE1, AC010776.2, PMAIP1,
RNF152, RELCH, PIGN, TNFRSF11A, ZCCHC2, AC064801.1, PHLPP1, BCL2, AC022726.2, KDSR, KDSR-DT, VPS4B, SERPINB5, HMSD, SERPINB8, LOC105372165, CDH7, DSEL, DSEL-AS1, TMX3, DOK6, CD226, RTTN, LOC105372180, SOCS6,
CBLN2, TIMM21, FBXO15, CYB5A, AC090398.2, DIPK1C, CNDP2, CNDP1, ZNF407, ZNF407-AS1, AC015819.1, PTGR3, ENSG00000264116, ZNF516-AS1, ZNF516, ZNF516-DT, ENSG00000266256, ZNF236, ZNF236-DT, ENSG00000265261, ENSG00000266844, ENSG00000279811, ENSG00000278330, MBP, GALR1,
ATP9B, AC125437.1, NFATC1, ENSG00000286186, ENSG00000279397, ENSG00000267287, ENSG00000267409, CTDP1, CTDP1-DT, AC068473.5, KCNG2, SLC66A2, AC114341.2, HSBP1L1, TXNL4A, ADNP2, PARD6G-AS1, PARD6G, ENSG00000282339, ENSG00000282508, AC016588.1, MIER2, SPMAP2, AC010641.2, C2CD4C,
SHC2, MADCAM1, TPGS1, ENSG00000266933, CDC34, GZMM, BSG, FGF22, RNF126, FSTL3, PALM, MISP, ENSG00000267530, LOC101928450, PTBP1, PLPPR3, PRTN3, CFD, MED16, RNU6-9, R3HDM4, KISS1R, ARID3A, GRIN3B, TMEM259,
CNN2, ABCA7, ARHGAP45, POLR2E, GPX4, STK11, CBARP, ENSG00000267778, MIDN, FAM174C, EFNA2, PWWP3A, ENSG00000279488, NDUFS7, ENSG00000248015, GAMT, DAZAP1, RPS15, C19orf25, REEP6, PCSK4, PLK5, AC027307.1, ADAMTSL5, UQCR11,
ENSG00000267059, TCF3, AC005256.1, ONECUT3, ATP8B3, AC012615.2, MIR1909, ENSG00000267125, AC012615.5, AC012615.1, ABHD17A, ADAT3, SCAMP4, CSNK1G2, BTBD2, ENSG00000275468, MKNK2, IZUMO4, MOB3A, AP3D1, DOT1L, DOT1L-AS1, PLEKHJ1, SF3A2, MIR6789,
OAZ1, ENSG00000273734, PEAK3, TIMM13, LMNB2, LINC01775, GADD45B, RNU6-993P, ENSG00000105694, AC092068.2, AC006538.3, GNG7, DIRAS1, SLC39A3, ENSG00000267001, THOP1, ZNF554, ZNF555, ZNF57, AC119403.1, ZNF77, ENSG00000288906, TLE6, TLE2, TLE5,
GNA11, KF456478.1, GNA15, GNA15-DT, CELF5, NFIC, SMIM44, DOHH, FZR1, ENSG00000267436, MFSD12, AC005786.2, ENSG00000266959, ENSG00000279590, TBXA2R, CACTIN-AS1, CACTIN, PIP5K1C, TJP3, AC005954.2, APBA3, MRPL54, RAX2, ENSG00000267148, MATK,
ENSG00000266989, NMRK2, DAPK3, SNORD37, EEF2, PIAS4, ZBTB7A, MAP2K2, ANKRD24, EBI3, YJU2, ENSG00000280247, SHD, FSD1, MPND, SH3GL1, CHAF1A, AC011498.2, UBXN6, HDGFL2, AC011498.1, PLIN4, PLIN5, SEMA6B, TIPE1,
AC005339.1, MYDGF, DPP9-AS1, AC005594.1, DPP9, MIR7-3HG, FEM1A, AC005523.1, ENSG00000290068, TICAM1, PLIN3, UHRF1, KDM4B, ENSG00000267550, TINCR, ENSG00000233270, SAFB2, SAFB, RPL36, HSD11B1L, MICOS13, CATSPERD, LONP1, PRR22, ENSG00000267157,
DUS3L, NRTN, AC024592.1, NDUFA11, VMAC, ENSG00000267314, ENSG00000267740, RANBP3, RANBP3-DT, RFX2, ENSG00000267299, ENSG00000284490, MLLT1, ACER1, CLPP, AC011491.3, ALKBH7, GTF2F1, ENSG00000214347, MIR6790, KHSRP, SLC25A41, SLC25A23, TUBB4A, CD70,
TNFSF14, C3, TRIP10, GPR108, SH2D3A, VAV1, ZNF557, MBD3L3, INSR, ARHGEF18, ENSG00000267852, PEX11G, ENSG00000267952, ZNF358, MCOLN1, PNPLA6, CAMSAP3, MIR6792, XAB2, PET100, ENSG00000268400, STXBP2, AC008763.1, RETN, MCEMP1,
TRAPPC5, FCER2, EVI5L, LRRC8E, MAP2K7, AC010336.1, SNAPC2, CTXN1, ENSG00000269139, TIMM44, AC010336.8, ELAVL1, ENSG00000289255, FBN3, CERS4, AC022146.2, CD320, ENSG00000167774, RPS28, NDUFA7, KANK3, ANGPTL4, RAB11B, MIR4999, RAB11B-AS1,
MARCHF2, HNRNPM, ENSG00000279827, ZNF414, ENSG00000267986, ADAMTS10, NFILZ, ENSG00000279426, ZNF558, AC008734.1, MBD3L1, AC008734.2, ZNF317, ZNF699, ZNF559, ZNF559-ZNF177, ZNF266, ENSG00000287275, ZNF560, AC008567.2, ZNF426, ZNF426-DT, ZNF121, ZNF561, ZNF561-AS1,
ZNF562, ENSG00000196605, ENSG00000266950, FBXL12, LOC124900430, RPL10P15, UBL5, PIN1, PIN1-DT, OLFM2, AC008742.1, COL5A3, SHFL, ANGPTL6, PPAN, PPAN-P2RY11, EIF3G, DNMT1, MIR4322, MRPL4, AC011511.3, ICAM4, ICAM5, ENSG00000167807, FDX2,
RAVER1, AC114271.1, ICAM3, TYK2, PDE4A, AC011461.1, KEAP1, S1PR5, ATG4D, MIR1238, KRI1, CDKN2D, AP1M2, SLC44A2, ILF3, QTRT1, DNM2, MIR638, TMED1, C19orf38, CARM1, YIPF2, TIMM29, SMARCA4, AC011442.1,
LDLR, SPC24, KANK2, ENSG00000267082, DOCK6, RAB3D, TMEM205, CCDC159, PLPPR2, SWSAP1, AC024575.1, EPOR, RGL3, PRKCSH, ODAD3, MIR7974, ZNF653, ENSG00000267477, ENSG00000213303, ECSIT, ELOF1, ACP5, ZNF627, ZNF833P, ENSG00000289985,
ZNF823, ZNF441, ZNF440, ZNF700, ENSG00000267179, ZNF433-AS1, ENSG00000286098, ZNF433, ENSG00000213297, ZNF625, ZNF136, ZNF44, ZNF563, ZNF442, ZNF799, ENSG00000268744, ZNF443, ENSG00000268870, ZNF709, ENSG00000269755, ENSG00000196826, ZNF564, ZNF791, ZNF490, MAN2B1,
WDR83, WDR83OS, ENSG00000269590, DHPS, ENSG00000285589, AC018761.4, AC010422.2, GNG14, FBXW9, TNPO2, TRIR, GET3, BEST2, HOOK2, JUNB, PRDX2, THSD8, RTBDN, MAST1, DNASE2, AC020934.2, KLF1, GCDH, SYCE2, FARSA-AS1,
FARSA, CALR, RAD23A, GADD45GIP1, DAND5, NFIX, ENSG00000279044, NACC1, ENSG00000267512, IER2, AC011446.3, CACNA1A, YJU2B, MRI1, C19orf53, AC008686.1, ZSWIM4, RN7SL619P, BRME1, CC2D1A, PODNL1, DCAF15, RFX1, AC022098.4, IL27RA,
AC022098.2, PALM3, MISP3, MIR1199, ENSG00000141858, PRKACA, SMIM46, ASF1B, ADGRL1-AS1, AC011509.3, AC011509.2, ENSG00000267147, ENSG00000266913, ADGRE5, DDX39A, PKN1, PTGER1, GIPC1, DNAJB1, TECR, MIR639, NDUFB7, ADGRE3, ZNF333, ADGRE2,
SLC1A6, SYDE1, HACL2, NOTCH3, BRD4, LOC124904643, ENSG00000270802, AKAP8, AC005785.1, AKAP8L, WIZ, RASAL3, CYP4F22, CYP4F3, CLEC4OP, ENSG00000288618, CYP4F2, CYP4F11, ENSG00000280412, ENSG00000267517, TPM4, ENSG00000279198, RAB8A, HSH2D, CIB3,
FAM32A, AP1M1, AC020911.3, KLF2-DT, KLF2, ENSG00000290070, EPS15L1, ENSG00000289330, C19orf44, CALR3, CHERP, AC008764.6, SLC35E1, LOC105372295, AC008764.7, ENSG00000279977, MED26, ENSG00000141979, TMEM38A, SMIM7, ENSG00000268790, AC008737.3, SIN3B, F2RL3, CPAMD8,
MYO9B, HAUS8, AC020913.3, USE1, OCEL1, BABAM1, ENSG00000269307, ABHD8, MRPL34, DDA1, GTPBP3, MVB12A, AC010319.3, TMEM221, SLC27A1, PGLS, PGLS-DT, NIBAN3, COLGALT1, MAP1S, FCHO1, B3GNT3, JAK3, RPL18A, SLC5A5,
ENSG00000279617, CCDC124, KCNN1, ARRDC2, MAST3, IL12RB1, PIK3R2, ENSG00000268173, IFI30, RAB3A, AC005759.1, PDE4C, IQCN, LSM4, PGPEP1, GDF15, MIR3189, ISYNA1, ELL, ENSG00000268938, AC005387.2, FKBP8, KXD1, UBA52, REX1BD,
CRLF1, TMEM59L, KLHL26, CRTC1, UPF1, GDF1, CERS1, COPE, DDX49, HOMER3, ENSG00000269019, SUGP2, ARMC6, SLC25A42, ENSG00000288837, TMEM161A, ENSG00000064489, RFXANK, ENSG00000213999, BORCS8, NR2C2AP, SUGP1, MAU2, GATAD2A, AC092067.1,
CILP2, PBX4, LPAR2, GMIP, ATP13A1, ZNF101, ZNF14, ENSG00000266904, ZNF56P, ZNF506, ENSG00000267581, ZNF93, ZNF682, ENSG00000274033, ZNF486, ZNF737, ZNF66, ZNF429, ZNF43, ENSG00000269107, ENSG00000283201, AC092329.4, ZNF91, ZNF254, LINC00662,
LINC02987, AC006504.7, ENSG00000267630, AC005381.1, ENSG00000283403, LOC100420587, RNA5SP470, ENSG00000267014, LOC124904682, UQCRFS1, UQCRFS1-DT, AC007786.4, POP4, PLEKHF1, C19orf12, ENSG00000289030, CCNE1, ENSG00000267433, URI1, ZNF536, AC005597.1, ENSG00000289187, ENSG00000267760, TSHZ3, ENSG00000267662,
RNA5SP471, ZNF507, DPY19L3, DPY19L3-DT, PDCD5, ANKRD27, RGS9BP, NUDT19, ENSG00000267475, TDRD12, AC008736.2, CEP89, RHPN2, GPATCH1, WDR88, AC008738.1, ENSG00000289378, SLC7A10, CEBPA, CEBPA-DT, CEBPG, PEPD, CHST8, KCTD15, ENSG00000277013,
ENSG00000289539, AC016587.1, LSM14A, GARRE1, AC010504.1, GPI, PDCD2L, UBA2, LOC124904695, WTIP, ZNF302, SCGB2B2, ENSG00000279329, ZNF181, AC020910.5, ZNF599, ENSG00000267767, ENSG00000271109, ZNF30, ENSG00000270876, ZNF792, GRAMD1A, ENSG00000269303, SCN1B, HPN,
LOC124904701, FXYD3, MIR6887, LGI4, FXYD5, FAM187B, LSR, ENSG00000288942, HAMP, MAG, ENSG00000289845, MIR5196, LINC01531, DMKN, SBSN, TMEM147, TMEM147-AS1, AD000090.1, ATP4A, ENSG00000291292, PMIS2, LINC01766, HAUS5, HAUS5-DT, ETV2,
UPK1A, ENSG00000226510, KMT2B, IGFLR1, U2AF1L4, ENSG00000188223, PSENEN, ENSG00000267120, LIN37, PROSER3, ARHGAP33, TEX14BP, NPHS1, APLP1, NFKBID, ENSG00000280194, LRFN3, SDHAF1, ALKBH6, ENSG00000248101, LOC101927572, POLR2I, ENSG00000279504, CAPNS1, AD001527.1,
ZNF146, ZNF565, LINC00665, ZFP14, ZFP82, ZNF566, ZNF566-AS1, AC092295.1, ZNF260, ZNF382, ZNF461, ZNF567, ENSG00000225975, ZNF850, ZNF850-DT, ZNF790-AS1, ZNF790, ZNF345, ENSG00000291239, ZNF829, ZNF568, ZNF420, AC010632.1, ZNF585A, ZNF585B
